Compound: regadenoson
Species: Homo sapiens
Database: DrugCentral

Targets (4):
- ADORA2B (adenosine A2b receptor): pEC50 5; gpcr
- ADORA1 (adenosine A1 receptor): pEC50 4.398; gpcr
- ADORA2A (adenosine A2a receptor): agonist; mechanism of action; pEC50 5.886; gpcr
- ADORA3 (adenosine A3 receptor): pKi 5; gpcr
